Set: MP_ABNORMAL_LY6C_HIGH_MONOCYTE_NUMBER
Species: Mus musculus
Database: MSigDB 2026.2.Mm, Mammalian Phenotype Ontology
Description: deviation in the number of monocytes that express high levels of Ly6C and low MHC class II that represent a subset of circulating inflammatory monocytes that are recruited to infected or inflamed tissues
Exact source: MP:0013021

Members (16):
Adm2, Bach2, Clpp, Cog6, Cxcr2, Fam3d, Herc1, Ifnar1, Morrbid, Mospd2, N4bp1, Stim1, Ticam1, Tmem127, Trappc9, Trim31
